RIMBP3C (Homo sapiens): relations recorded in curated interaction databases

RIMBP3C interacts with A1CF (BioGRID) [PMID 32296183]; C22orf39 (BioGRID) [PMID 32296183]; FARS2 (BioGRID) [PMID 32296183]; FASLG (IntAct/BioGRID) [PMID 19807924]; FRS3 (BioGRID) [PMID 32296183]; GPANK1 (BioGRID) [PMID 32296183]; INO80B (BioGRID) [PMID 32296183]; LGALS14 (BioGRID) [PMID 32296183]; LONRF1 (BioGRID) [PMID 32296183]; NEK6 (BioGRID) [PMID 32296183]; NOXA1 (BioGRID) [PMID 32296183]; PNMA2 (BioGRID) [PMID 33961781]; POLR1C (BioGRID) [PMID 32296183]; PRNP (BioGRID) [PMID 36543142]; SAXO4 (BioGRID) [PMID 32296183]; TENT5B (BioGRID) [PMID 32296183]; ZNF581 (BioGRID) [PMID 32296183].